# Myoneural disorders

Organism: Homo sapiens
Source: Enrichr library PheWeb 2019
Set type: genes mapped to variants associated with a trait
Resource: http://pheweb.sph.umich.edu/

Genes (12):
GRIN2B, SYNCRIP, RP11-145E5.5, LINC01101, SGMS1, MAN2A1, ETNK1, HTR1E, PES1, ROBO1, MTAP, CFAP206
